# PMC6120164 F1

Organism: Homo sapiens
Source: Enrichr library PFOCR Pathways 2023
Set type: genes read from a pathway figure of a published paper
Resource: https://pfocr.wikipathways.org/

Genes (40):
- AGO1 (argonaute RISC component 1)
- BRAF (B-Raf proto-oncogene, serine/threonine kinase)
- CBX1 (chromobox 1)
- CCNJ (cyclin J)
- DCP2 (decapping mRNA 2)
- DYRK2 (dual specificity tyrosine phosphorylation regulated kinase 2)
- EIF4G2 (eukaryotic translation initiation factor 4 gamma 2)
- KDR (kinase insert domain receptor)
- MAST2 (microtubule associated serine/threonine kinase 2)
- MCL1 (MCL1 apoptosis regulator, BCL2 family member)
- MET (MET proto-oncogene, receptor tyrosine kinase)
- MKNK2 (MAPK interacting serine/threonine kinase 2)
- MMD (monocyte to macrophage differentiation associated)
- MTCH2 (mitochondrial carrier 2)
- NUFIP2 (nuclear FMR1 interacting protein 2)
- NUP160 (nucleoporin 160)
- NXPE3 (neurexophilin and PC-esterase domain family member 3)
- PARP1 (poly(ADP-ribose) polymerase 1)
- PERP (p53 apoptosis effector related to PMP22)
- PFAS (phosphoribosylformylglycinamidine synthase)
- PGD (phosphogluconate dehydrogenase)
- PTPN4 (protein tyrosine phosphatase non-receptor type 4)
- REEP3 (receptor accessory protein 3)
- RORA (RAR related orphan receptor A)
- RRAGD (Ras related GTP binding D)
- RUFY2 (RUN and FYVE domain containing 2)
- SCD (stearoyl-CoA desaturase)
- SGPP1 (sphingosine-1-phosphate phosphatase 1)
- SKI (SKI proto-oncogene)
- SNTB2 (syntrophin beta 2)
- SON (SON DNA and RNA binding protein)
- SRSF1 (serine and arginine rich splicing factor 1)
- STK17A (serine/threonine kinase 17a)
- TEX2 (testis expressed 2)
- TK2 (thymidine kinase 2)
- TLK2 (tousled like kinase 2)
- TNKS2 (tankyrase 2)
- TWF1 (twinfilin actin binding protein 1)
- TYMS (thymidylate synthetase)
- ZNF264 (zinc finger protein 264)

Study: PMC6120164
